Gene list: regulation of DNA damage response, signal transduction by p53 class mediator (GO:0043516)
Species: Caenorhabditis elegans
Database: WormEnrichr library Coexpression Predicted GO Biological Process 2018
Set type: genes predicted for the term from their co-expression with genes already linked to it

Genes (147):
act-2, apc-11, ari-1.2, arv-1, asd-1, atg-18, baf-1, bir-1, blos-4, bub-3, bud-31, ccch-5, cdk-1, cdk-4, cdl-1, ceh-21, ceh-39, cks-1, cpf-2, cpsf-4, crn-1, cul-1, cyb-1, cyb-3, cyn-10,
cyn-12, dad-1, dcn-1, ddi-1, dlc-1, dpff-1, dpy-30, dscc-1, dss-1, efl-1, elof-1, eme-1, ensa-1, epg-2, epg-6, F22B5.10, F38C2.7, F49C12.11, F56F11.4, flh-1, flh-3, fndc-1, fzy-1, gtf-2F2, hda-3,
hel-1, his-72, K08E4.2, kbp-1, kbp-2, kle-2, lgg-3, lin-37, lin-53, lin-54, lin-65, lsm-1, mag-1, mcm-7, mdf-2, mdt-18, mei-1, memb-2, mis-12, mrg-1, ned-8, npp-18, nrde-3, pap-1, pcn-1,
pen-2, pmlr-1, pola-1, pold-2, pole-2, pph-6, pqbp-1.1, pri-1, prps-1, R02C2.1, rab-21, rad-23, ran-1, rba-1, rbm-22, rbx-1, repo-1, rfc-2, rfc-3, rnh-2, rnp-3, rnp-4, rnr-2, rpa-2, rpb-4,
rpb-7, rsp-2, rsp-4, rsp-6, saps-1, sdz-28, set-1, sftb-6, skr-10, skr-2, skr-7, smo-1, snfc-5, snr-2, snr-3, snr-4, snr-5, snr-6, snrp-3, spcs-2, spr-3, srdf-2.1, ssup-72, sup-36, sur-6,
sut-6, swan-1, T19H12.2, T20B12.7, taf-10, taf-11.1, tba-1, tbx-9, thoc-3, tipn-1, tsen-2, tsp-12, ubc-12, ubc-16, ubc-18, ubc-3, ubc-9, unc-37, ung-1, wdr-5.1, Y116A8C.19, zen-4
